Organism: Homo sapiens
Source: Harmonizome dataset GeneSigDB Published Gene Signatures
Set type: PubMedID
Association: gene-PubMedID associations by PubMedID of publication reporting gene signature
Measurement: association by data aggregation

Genes (21):
- CFI (complement factor I)
- ST6GAL1 (ST6 beta-galactoside alpha-2,6-sialyltransferase 1)
- JPT1 (Jupiter microtubule associated homolog 1)
- ALDH2 (aldehyde dehydrogenase 2 family member)
- MELK (maternal embryonic leucine zipper kinase)
- ACOT7 (acyl-CoA thioesterase 7)
- AURKA (aurora kinase A)
- TRIP13 (thyroid hormone receptor interactor 13)
- FLNB (filamin B)
- KIF4A (kinesin family member 4A)
- MBOAT2 (membrane bound glycerophospholipid O-acyltransferase 2)
- CDC25C (cell division cycle 25C)
- MRGBP (MRG domain binding protein)
- BIRC5 (baculoviral IAP repeat containing 5)
- PIMREG (PICALM interacting mitotic regulator)
- BTG2 (BTG anti-proliferation factor 2)
- RARRES1 (retinoic acid receptor responder 1)
- DCLRE1B (DNA cross-link repair 1B)
- HP (haptoglobin)
- PLXNA3 (plexin A3)
- NR4A2 (nuclear receptor subfamily 4 group A member 2)

Gene set: 16540645-SuppTable5a
Study: PMID:16540645
Link: http://genesigdb.org/genesigdb/signaturedetail.jsp?signatureId=16540645-SuppTable5a
